# SIB 1893

Organism: Homo sapiens
Source: Probes & Drugs

Targets (9):
- GRM4 (glutamate metabotropic receptor 4): allosteric modulator; biochemical pActivity 6.55
- ALDH1A1 (aldehyde dehydrogenase 1 family member A1): biochemical pActivity 4.4
- NPSR1 (neuropeptide S receptor 1): biochemical pActivity 5.0
- HDAC6 (histone deacetylase 6): biochemical pActivity 6.46
- SMN1 (survival of motor neuron 1, telomeric): biochemical pActivity 4.8
- RAB9A (RAB9A, member RAS oncogene family): biochemical pActivity 4.95
- NPC1 (NPC intracellular cholesterol transporter 1): biochemical pActivity 4.89
- FTL (ferritin light chain): biochemical pActivity 4.6
- GRM5 (glutamate metabotropic receptor 5): allosteric modulator; biochemical pActivity 6.2
